Organism: Danio rerio
Source: ZFIN single-gene phenotypes, by affected structure or process
Aspect: zebrafish anatomy

Genes whose perturbation gives this phenotype (1):
- tshba (thyroid stimulating hormone subunit beta a): (decreased size) tshba<ihb570/ihb570> (AB) ZDB-PUB-210828-23

Further genes annotated to more specific terms (1):
- hdac4 (histone deacetylase 4)

Phenotype: hypohyal bone
Hypohyals are the most anterior of the bilaterally paired ventral hyoid arch elements. The two hypohyals in zebrafish ossify at the anterodorsal and anteroventral tips of the ceratohyal cartilages; no separate hypohyal cartilages are present.
Identifier: ZFA:0001381
Synonyms: hypohyals
Parent terms: is a endochondral bone; part of ventral hyoid arch
Child terms with annotated genes: ventral hypohyal bone (1)
